Gene list: Bone cancer
Species: Homo sapiens
Database: Enrichr library PheWeb 2019
Set type: genes mapped to variants associated with a trait
Resource: http://pheweb.sph.umich.edu/

Genes (23):
KCNIP1, VAV3, SLC52A3, AC008271.1, IGHD, RPL17, TTLL6, AC016251.1, FGF18, DYM, EIF3E, DACH1, DIO1, PAK4, TRIM66, NRIP3, DENND2B, CPEB4, PCDH18, STK33, DPP6, LUZP2, SIN3B
